GO term: priRNA 3'-end processing
Species: Caenorhabditis elegans
Database: Gene Ontology annotations
Description: The process of forming the mature 3' end of a priRNA molecule.
Identifier: GO:1990431
Synonyms: primal small RNA 3'-end processing; priRNA 3' end processing
Parent terms: is a regulatory ncRNA 3'-end processing
Aspect: biological process
Evidence codes: IBA biological aspect of ancestor

Genes annotated directly (1):
- parn-1 (3'-5' exoribonuclease parn-1): involved in, IBA
